Uncharacterised domain, cysteine-rich
Homo sapiens, Harmonizome dataset InterPro Predicted Protein Domain Annotations

Link: https://www.ebi.ac.uk/interpro/entry/IPR014853
Set type: protein domain
Association: protein-protein domain associations by sequence similarity to domain signatures
Measurement: association by computational motif search

Genes (11):
VWF MUC2 ZAN KCP FCGBP MUC5B TECTA MUC6 OTOG SSPOP BMPER
